GO term: diacyl lipopeptide binding
Species: Mus musculus
Database: Gene Ontology annotations
Description: Binding to a lipopeptide containing a nonprotein moiety consisting of two acyl groups.
Identifier: GO:0042498
Synonyms: diacylated lipopeptide binding
Parent terms: is a lipopeptide binding
Aspect: molecular function
Evidence codes: IDA direct assay

Genes annotated directly (2):
- Tlr2 (toll-like receptor 2): enables, IDA PMID:17889651; IDA PMID:19931471
- Tlr6 (toll-like receptor 6): enables, IDA PMID:19931471
